JUND
Homo sapiens, Harmonizome dataset Pathway Commons Protein-Protein Interactions

jun D proto-oncogene. The protein encoded by this intronless gene is a member of the JUN family, and a functional component of the AP1 transcription factor complex. This protein has been proposed to protect cells from p53-dependent senescence and apoptosis. Alternative translation initiation site usage results in the production of different isoforms (PMID:12105216). [provided by RefSeq, Nov 2013] (NCBI Entrez Gene Database, 3727)

Link: http://www.ncbi.nlm.nih.gov/gene/3727
Set type: interacting protein
Association: protein-protein associations from low-throughput or high-throughput protein-protein interaction data
Measurement: association by data aggregation

Genes (58):
- ACTR3 (actin related protein 3)
- ATF2 (activating transcription factor 2)
- ATF3 (activating transcription factor 3)
- ATF7 (activating transcription factor 7)
- BATF (basic leucine zipper ATF-like transcription factor)
- BATF3 (basic leucine zipper ATF-like transcription factor 3)
- BCL6 (BCL6 transcription repressor)
- BRCA1 (BRCA1 DNA repair associated)
- COP1 (COP1 E3 ubiquitin ligase)
- COPS5 (COP9 signalosome subunit 5)
- CREB5 (cAMP responsive element binding protein 5)
- DDIT3 (DNA damage inducible transcript 3)
- EEF1A1 (eukaryotic translation elongation factor 1 alpha 1)
- EEF1D (eukaryotic translation elongation factor 1 delta)
- EEF1G (eukaryotic translation elongation factor 1 gamma)
- ELAVL1 (ELAV like RNA binding protein 1)
- EP300 (EP300 lysine acetyltransferase)
- ESR1 (estrogen receptor 1)
- ETS1 (ETS proto-oncogene 1, transcription factor)
- FOS (Fos proto-oncogene, AP-1 transcription factor subunit)
- FOSB (FosB proto-oncogene, AP-1 transcription factor subunit)
- FOSL1 (FOS like 1, AP-1 transcription factor subunit)
- FOSL2 (FOS like 2, AP-1 transcription factor subunit)
- HBZ (hemoglobin subunit zeta)
- HINFP (histone H4 transcription factor)
- HLF (HLF transcription factor, PAR bZIP family member)
- IRF2BP1 (interferon regulatory factor 2 binding protein 1)
- JDP2 (Jun dimerization protein 2)
- JUN (Jun proto-oncogene, AP-1 transcription factor subunit)
- JUNB (JunB proto-oncogene, AP-1 transcription factor subunit)
- MAFK (MAF bZIP transcription factor K)
- MAPK1 (mitogen-activated protein kinase 1)
- MAPK10 (mitogen-activated protein kinase 10)
- MAPK3 (mitogen-activated protein kinase 3)
- MAPK8 (mitogen-activated protein kinase 8)
- MAPK9 (mitogen-activated protein kinase 9)
- MDM2 (MDM2 proto-oncogene)
- MEN1 (menin 1)
- MFAP1 (microfibril associated protein 1)
- MIF (macrophage migration inhibitory factor)
- NFE2L1 (NFE2 like bZIP transcription factor 1)
- NFE2L2 (NFE2 like bZIP transcription factor 2)
- PLEKHO1 (pleckstrin homology domain containing O1)
- PRKCQ (protein kinase C theta)
- RPLP0 (ribosomal protein lateral stalk subunit P0)
- S100A7 (S100 calcium binding protein A7)
- SEPTIN2 (septin 2)
- SIRT1 (sirtuin 1)
- SLC25A12 (solute carrier family 25 member 12)
- SMAD3 (SMAD family member 3)
- SMAD4 (SMAD family member 4)
- SOX2 (SRY-box transcription factor 2)
- SUMO2 (small ubiquitin like modifier 2)
- TBP (TATA-box binding protein)
- UBC (ubiquitin C)
- UCHL1 (ubiquitin C-terminal hydrolase L1)
- VARS1 (valyl-tRNA synthetase 1)
- YY1 (YY1 transcription factor)
